Organism: Homo sapiens
Source: GenCC gene-disease validity submissions

Genes (1):
- CUL7 (cullin 7): definitive (autosomal recessive, Ambry Genetics); strong (autosomal recessive, Labcorp Genetics (formerly Invitae)) PMID:16142236 PMID:17675530; definitive (autosomal recessive, G2P) PMID:16142236 PMID:17675530

Disease: 3M syndrome 1
Identifier: MONDO:0010117
